Organism: Homo sapiens
Source: Harmonizome dataset Pathway Commons Protein-Protein Interactions
Set type: interacting protein
Association: protein-protein associations from low-throughput or high-throughput protein-protein interaction data
Measurement: association by data aggregation

Genes (1):
UTS2R

Gene list: UTS2
urotensin 2. This gene encodes a mature peptide that is an active cyclic heptapeptide absolutely conserved from lamprey to human. The active peptide acts as a vasoconstrictor and is expressed only in brain tissue. Despite the gene family name similarity, this gene is not homologous to urocortin, a member of the sauvagine/corticotropin-releasing factor/urotensin I family. Most of the proprotein is cleaved to make the mature peptide. Transcript variants encoding different preproprotein isoforms have been described for this gene. [provided by RefSeq, Jul 2008] (NCBI Entrez Gene Database, 10911)
Link: http://www.ncbi.nlm.nih.gov/gene/10911
